PSMB9 (Homo sapiens): relations recorded in curated interaction databases

PSMB9 interacts with ABCB5 (IntAct) [PMID 15488952]; AKIRIN1 (BioGRID) [PMID 33961781]; AKIRIN2 (BioGRID) [PMID 33961781]; CKM (IntAct/BioGRID) [PMID 26186194, 28514442, 33961781]; CRYGA (BioGRID) [PMID 32296183]; DDIT4L (IntAct/BioGRID) [PMID 32296183]; ECPAS (BioGRID) [PMID 33961781]; ELOA (BioGRID) [PMID 16957778]; ESR1 (IntAct/BioGRID) [PMID 16957778]; FBXO7 (IntAct/BioGRID) [PMID 26186194, 28514442, 33961781]; G3BP2 (IntAct/BioGRID) [PMID 30833792]; GNB1 (IntAct/BioGRID) [PMID 30833792]; GRIP1 (IntAct) [PMID 16957778]; GTF2B (BioGRID) [PMID 35831314]; LAGE3 (IntAct/BioGRID) [PMID 32296183]; NCOA1 (IntAct/HPRD) [PMID 16957778]; NCOA2 (BioGRID/HPRD) [PMID 16957778]; NCOA3 (IntAct/BioGRID/HPRD) [PMID 16957778]; NOLC1 (IntAct/BioGRID) [PMID 30833792]; OBSL1 (BioGRID) [PMID 31343991]; OSER1 (IntAct/BioGRID) [PMID 26186194, 28514442, 33961781]; POLR2A (BioGRID) [PMID 16957778]; POLR2B (BioGRID) [PMID 16957778]; POLR2C (BioGRID) [PMID 16957778]; POLR2D (BioGRID) [PMID 16957778].
PSMB9 interacts with POLR2E (BioGRID) [PMID 16957778]; POLR2F (BioGRID) [PMID 16957778]; POLR2G (BioGRID) [PMID 16957778]; POLR2H (BioGRID) [PMID 16957778]; POLR2I (BioGRID) [PMID 16957778]; POLR2J (BioGRID) [PMID 16957778]; POLR2K (BioGRID) [PMID 16957778]; POLR2L (BioGRID) [PMID 16957778]; POMP (IntAct/BioGRID) [PMID 14733938, 17506986, 17948026, 26186194, 28514442, 30833792 and 1 more]; PSMA1 (IntAct/BioGRID/HPRD) [PMID 7811265, 8206875, 15887188, 17948026, 26186194, 28514442 and 2 more]; PSMA2 (IntAct/BioGRID/HPRD) [PMID 7811265, 15887188, 19193609, 20937868, 26186194, 28514442 and 2 more]; PSMA3 (IntAct/BioGRID/HPRD) [PMID 7811265, 11139393, 15887188, 26186194, 28514442, 30833792 and 1 more]; PSMA4 (IntAct/BioGRID) [PMID 9311996, 26186194, 28514442, 30833792, 33961781]; PSMA5 (IntAct/BioGRID/HPRD) [PMID 7811265, 15887188, 26186194, 28514442, 30833792, 33961781]; PSMA6 (IntAct/BioGRID/HPRD) [PMID 7811265, 15887188, 26186194, 26344197, 28514442, 30833792 and 1 more]; PSMA7 (IntAct/BioGRID/HPRD) [PMID 7811265, 15887188, 17506986, 17948026, 26186194, 26344197 and 3 more]; PSMA8 (IntAct/BioGRID) [PMID 26186194, 28514442, 33961781]; PSMB1 (IntAct/BioGRID/HPRD) [PMID 7811265, 15887188, 26186194, 28514442, 30833792, 33961781]; PSMB10 (BioGRID/HPRD) [PMID 10329130, 15887188, 26186194, 33961781]; PSMB2 (IntAct/BioGRID/HPRD) [PMID 7811265, 15887188, 26186194, 26344197, 28514442, 30833792 and 1 more]; PSMB3 (IntAct/BioGRID/HPRD) [PMID 7811265, 15887188, 26186194, 28514442, 30833792, 33961781]; PSMB4 (IntAct/BioGRID/HPRD) [PMID 7811265, 15887188, 26186194, 26344197, 28514442, 33961781]; PSMB5 (IntAct/BioGRID/HPRD) [PMID 7811265, 10816564, 22939629, 26186194, 28514442, 30833792 and 1 more]; PSMB6 (BioGRID/HPRD) [PMID 7811265, 11745344, 15887188, 33961781]; PSMB7 (IntAct/BioGRID/HPRD) [PMID 7811265, 14733938, 15887188, 16423992, 17948026, 20723761 and 4 more].
PSMB9 interacts with PSMB8 (IntAct/BioGRID/HPRD) [PMID 7811265, 14733938, 15887188, 17506986, 17948026, 33961781]; PSMC1 (IntAct/BioGRID) [PMID 26344197, 28514442, 33961781]; PSMC2 (IntAct/BioGRID) [PMID 26186194, 28514442, 33961781]; PSMC3 (IntAct/BioGRID) [PMID 26186194, 28514442, 33961781]; PSMC4 (IntAct/BioGRID) [PMID 26186194, 28514442, 33961781]; PSMC5 (IntAct/BioGRID) [PMID 16957778, 26186194, 28514442, 30833792, 33961781]; PSMC6 (IntAct/BioGRID) [PMID 26186194, 28514442, 33961781]; PSMD1 (IntAct/BioGRID) [PMID 26186194, 28514442, 33961781]; PSMD11 (IntAct/BioGRID) [PMID 26186194, 28514442, 33961781]; PSMD12 (IntAct/BioGRID) [PMID 26186194, 28514442, 33961781]; PSMD13 (IntAct/BioGRID) [PMID 26186194, 28514442, 33961781]; PSMD14 (IntAct/BioGRID) [PMID 26186194, 28514442, 33961781]; PSMD2 (IntAct/BioGRID) [PMID 26186194, 28514442, 33961781]; PSMD3 (IntAct/BioGRID) [PMID 26186194, 28514442, 33961781]; PSMD4 (IntAct/BioGRID) [PMID 26186194, 28514442, 33961781]; PSMD5 (BioGRID) [PMID 26344197]; PSMD6 (IntAct/BioGRID) [PMID 26186194, 28514442, 33961781]; PSMD7 (IntAct/BioGRID) [PMID 26186194, 28514442, 30833792, 33961781]; PSMD8 (IntAct/BioGRID) [PMID 26186194, 28514442, 33961781]; PSME1 (IntAct/BioGRID) [PMID 11745344, 26186194, 28514442, 30833792, 33961781]; PSME2 (IntAct/BioGRID) [PMID 11745344, 26186194, 28514442, 30833792, 33961781]; PSME3 (IntAct/BioGRID) [PMID 26186194, 28514442, 30833792, 33961781]; PSME3IP1 (IntAct/BioGRID) [PMID 26186194, 28514442, 33961781]; PSME4 (IntAct/BioGRID) [PMID 26186194, 28514442, 33961781]; PSMF1 (IntAct/BioGRID) [PMID 26186194, 28514442, 33961781].
PSMB9 interacts with PSMG1 (IntAct/BioGRID) [PMID 26186194, 28514442, 30833792, 33961781]; PSMG2 (IntAct/BioGRID) [PMID 26186194, 28514442, 30833792, 33961781]; PSMG3 (IntAct/BioGRID) [PMID 26186194, 28514442, 30833792, 33961781]; PSMG4 (IntAct/BioGRID) [PMID 26186194, 28514442, 33961781]; RAD23A (BioGRID) [PMID 19292762]; RAF1 (IntAct/BioGRID) [PMID 30833792]; RITA1 (BioGRID) [PMID 35701858]; RNF181 (IntAct/BioGRID) [PMID 26186194, 28514442, 33961781]; SEMG1 (BioGRID) [PMID 26186194]; SRC (BioGRID) [PMID 16957778]; STX5 (IntAct/BioGRID) [PMID 30833792]; TAF1 (BIND) [PMID 12808131]; TAP1 (IntAct) [PMID 15488952]; TAP2 (IntAct) [PMID 15488952]; TPM2 (IntAct/BioGRID) [PMID 30833792]; TRIM67 (BioGRID) [PMID 36215168]; UCHL5 (BioGRID) [PMID 26186194]; USP15 (IntAct/BioGRID) [PMID 26186194, 28514442, 33961781]; ZNF197 (HPRD) [PMID 7811265, 15887188]; ZRANB1 (BioGRID) [PMID 35944360].